microRNA set: ventral spinal cord interneuron differentiation
Species: Homo sapiens
Database: miEAA, miRPathDB GO Biological process mature

microRNAs (3):
- hsa-miR-378a-3p
- hsa-miR-128-2-5p
- hsa-miR-128-1-5p
